regulation of growth
Escherichia coli K-12, Gene Ontology annotations

Any process that modulates the frequency, rate or extent of the growth of all or part of an organism so that it occurs at its proper speed, either globally or in a specific part of the organism's development.

Identifier: GO:0040008
Parent terms: is a regulation of biological process
Regulates: regulates growth
Child terms with annotated genes: regulation of cell growth (12); negative regulation of growth (9); positive regulation of growth (2); regulation of developmental growth (1)
Aspect: biological process
Evidence codes: IDA direct assay; NAS non-traceable author statement

Genes annotated directly (22):
- mazE (antitoxin of the MazF-MazE toxin-antitoxin system MazE): involved in, IDA PMID:30534121
- yafQ (ribosome-dependent mRNA interferase toxin YafQ): involved in, NAS PMID:24898247
- hipB (antitoxin/DNA-binding transcriptional repressor HipB): involved in, IDA PMID:30534121
- dinJ (antitoxin/DNA-binding transcriptional repressor DinJ): involved in, NAS PMID:24898247
- relB (antitoxin/DNA-binding transcriptional repressor RelB): involved in, NAS PMID:19297318
- yefM (YefM antitoxin of the YoeB-YefM toxin-antitoxin pair and DNA binding transcriptional repressor): involved in, NAS PMID:16109374
- yoeB (ribosome-dependent mRNA interferase toxin YoeB): involved in, NAS PMID:16109374
- hicA (mRNA interferase toxin HicA): involved in, NAS PMID:28266056
- prlF (antitoxin PrlF): involved in, NAS PMID:17706670
- mazF (endoribonuclease toxin MazF): involved in, IDA PMID:30534121
- higB (ribosome-dependent mRNA interferase toxin HigB): involved in, NAS PMID:31014676
- chpB (endoribonuclease toxin ChpB): involved in, NAS PMID:15901733
- higA (antitoxin/DNA-binding transcriptional repressor HigA): involved in, NAS PMID:31014676
- hipA (serine/threonine-protein kinase toxin HipA): involved in, IDA PMID:30534121
- relE (mRNA interferase toxin RelE): involved in, NAS PMID:19297318
- rnlA (RNase LS, toxin of the RnlAB toxin-antitoxin system): involved in, NAS PMID:20980243
- hicB (antitoxin of the HicA-HicB toxin-antitoxin system/ DNA-binding transcriptional repressor HicB): involved in, NAS PMID:28266056
- yafO (ribosome-dependent mRNA interferase toxin YafO): involved in, NAS PMID:19837801
- yhaV (ribosome-dependent mRNA interferase toxin YhaV): involved in, NAS PMID:17706670
- chpS (ChpS antitoxin of the ChpB-ChpS toxin-antitoxin system): involved in, NAS PMID:15901733
- rnlB (antitoxin RnlB): involved in, NAS PMID:20980243
- yafN (antitoxin YafN): involved in, NAS PMID:19837801

Complexes and other annotated entities (11):
- ChpBS toxin-antitoxin complex: involved in, NAS PMID:15901733
- DinJ-YafQ toxin-antitoxin complex: involved in, NAS PMID:24898247
- HicAB toxin-antitoxin complex: involved in, NAS PMID:28266056
- HigAB toxin-antitoxin complex: involved in, NAS PMID:31014676
- HipBA toxin-antitoxin complex: involved in, IDA PMID:30534121
- MazEF toxin-antitoxin complex: involved in, IDA PMID:30534121
- PrlF-YhaV toxin-antitoxin complex: involved in, NAS PMID:17706670
- RelBE toxin-antitoxin complex: involved in, NAS PMID:19297318
- RnlAB toxin-antitoxin complex: involved in, NAS PMID:20980243
- YafNO toxin-antitoxin complex: involved in, NAS PMID:19837801
- YoeB-YefM toxin-antitoxin complex: involved in, NAS PMID:16109374

Further genes annotated to more specific terms (9):
glsA, glsB, PBP1Balpha, phoU, rpmA, ssnA, ybjN, ykfI, yodE
